Organism: Homo sapiens
Source: Enrichr library DisGeNET
Set type: genes associated with a disease
Resource: https://www.disgenet.org

Genes (223):
IL5RA, HHEX, KLF3, NCF4, CHD7, SETD2, LPP, ZFPM2, ST20, MCL1, SPRED2, ERG, S1PR4, RREB1, RUNX1, LINC00299, SIK3, MAML1, PCDHA1, NCF4-AS1, BPTF, ASB2, BCL2, SUFU, NFATC2,
NOSTRIN, ARIH2, TNS3, PTEN, MYO1G, ATXN2, DAP, IL4R, MAP3K11, ENSA, C11orf65, JAK1, CCDC125, PIGL, E2F2, CXCR2, GPX4, HIP1, RERE, CRBN, PCDHA9, CA5A, GS1-24F4.2, TNFRSF10C, PCDHA2,
PCDHA4, PCDHA5, PCDHA13, PNKD, DSTYK, FADS1, PDYN-AS1, LINC01412, HELB, EHD4, BRD3, ATXN1, LINC00945, CA11, DRG1, GRB10, RASA2, ST20-MTHFS, TBX6, CCDC162P, VMP1, ABCA7, PACC1, CCDC26, NLRP3,
BUD13, LINC01619, FLT3, MAPK4, LEPR, ATM, UBAC2, IKZF1, DOCK8, CD300LF, MEIOSIN, JAK2, PCGF3, AZIN1, LMNB1-DT, ZC3H7B, CLEC16A, SH2B3, CSF3R, APBB1IP, PIGV, TADA2B, PVT1, ZFPM1, AHI1,
ZNF365, MPO, NPC1, AUH, BACH2, FAM53B, NDFIP1, IRAK2, COQ8A, CDK6, JMJD1C, ELMO1, GCKR, HIVEP3, P4HA2, ITGA4, P2RY2, CARINH, KLF3-AS1, CD200, HLX-AS1, SLC12A7, JAML, FNIP1, PCDHA10,
CHSY1, GC, SCD, SPSB1, UNK, IKZF2, HECTD4, CNTN4-AS1, CEBPE, TERT, RAB5B, DOCK3, NFKB1, CRTC3-AS1, IL21-AS1, ACKR2, RBPMS, CREB5, IL18RAP, PCDHA7, TRAP1, ZC3HC1, MIR3936HG, PCDHA8, MIR4435-2HG,
IRF8, PRTFDC1, BAX, ZNF398, C11orf21, HNF4A, FUT2BP, PTPN22, ZBTB16, IQGAP1, FOSL1, AFF1, TNFRSF11B, RYR1, FOXA3, NAALAD2, MAST2, TRERF1, LIMK2, RAD50, TNXB, ARHGAP45, PAK2, THADA, EXOC2,
PLAUR, RUFY4, SMAD3, PLCL2, LARP4B, RCBTB1, STXBP6, PSMD3, FADS2, LPO, ABCC1, ALOX15, RAB37, MARCHF7, RIN3, D2HGDH, CNTN4, PXYLP1, GLCCI1, CCDC18, ARK2N, PCDHA11, JAZF1-AS1, CD200R1, SP140,
SHARPIN, IFITM2, HLA-B, PCDHA6, GLB1, BCL2L11, SLC22A4, ACKR1, NOXRED1, ACOXL, PTPRC, LINC01221, PCDHA3, ACVR1B, ZNF786, GFI1B, PCDHA12, CCL24, GGT5, ZYX, COG6, EML6, TNIP1

Gene set: Blood basophil count (lab test)
